Disease: immunodeficiency 72
Species: Danio rerio
Database: Alliance of Genome Resources disease annotations
Description: A combined immunodeficiency characterized by onset in the first year of life of recurrent infections or systemic inflammation, increased susceptibility to bacterial and viral infections, development of atopy or allergies, hepatosplenomegaly, lymphoproliferation and variable immune cell abnormalities that has material basis in homozygous or compound heterozygous mutation in the NCKAP1L gene on chromosome 12q13.1-q13.2.
Identifier: DOID:0112015
Synonyms: IMD72; immunodeficiency 72 with autoinflammation; immunodeficiency 72 with autoinflammation and lymphoproliferation; NCKAP1L-RELATED CONDITION
Parent terms: is a autosomal recessive disease; is a combined immunodeficiency
Evidence codes: IEA electronic annotation

Associated genes (1):
- nckap1l (NCK associated protein 1 like): implicated via orthology, IEA based on NCKAP1L (Hsa)
